neutrophil differentiation
Sus scrofa, Gene Ontology annotations

The process in which a myeloid precursor cell acquires the specialized features of a neutrophil.

Identifier: GO:0030223
Synonyms: neutrophil cell differentiation; neutrophil granulocyte differentiation; neutrophil granulocytopoiesis
Parent terms: is a granulocyte differentiation
Aspect: biological process
Evidence codes: IEA electronic annotation

Genes annotated directly (1):
- LEF1 (lymphoid enhancer binding factor 1): involved in, IEA
